Organism: Homo sapiens
Source: Alliance of Genome Resources disease annotations
Evidence codes: IAGP association of genotype and phenotype

Associated genes (1):
- B3GAT3 (beta-1,3-glucuronyltransferase 3): implicated, IAGP

Disease: Larsen-like syndrome B3GAT3 type
A syndrome that is characterized by laxity, dislocations and contractures of the joints, short stature, foot deformities (e.g. clubfeet), broad tips of fingers and toes, short neck, dysmorphic facial features (hypertelorism, downslanting palpebral fissures, upturned nose with anteverted nares, high arched palate) and various cardiac malformations and has material basis in homozygous mutation in the B3GAT3 gene on chromosome 11q12.
Identifier: DOID:0080575
Synonyms: autosomal recessive Larsen syndrome; JDSCD; Larsen syndrome, recessive; Larsen syndrome, recessive type; multiple joint dislocations, short stature, and craniofacial dysmorphism with or without congenital heart defects; multiple joint dislocations, short stature, craniofacial dysmorphism, and congenital heart defects
Parent terms: is a autosomal recessive disease; is a congenital heart disease; is a Larsen-Like Syndromes; is a Growth Disorders; is a Craniofacial Abnormalities
